Organism: Macaca mulatta
Source: Gene Ontology annotations
Aspect: biological process
Evidence codes: IEA electronic annotation; ISS sequence or structural similarity

Genes annotated directly (2):
- NLRP3 (NLR family pyrin domain containing 3): involved in, ISS
- CD40LG (CD40 ligand): involved in, IEA; ISS

Genes annotated directly: involved in, IEA (14):
CD28, CEBPB, FCER1G, HAVCR2, IL1RAP, IL33, IRF4, MAMU-E, PRKCQ, PRKCZ, RARA, SYK, TNFSF4, ZP3

GO term: positive regulation of interleukin-4 production
Any process that activates or increases the frequency, rate, or extent of interleukin-4 production.
Identifier: GO:0032753
Synonyms: positive regulation of IL-4 production; up regulation of interleukin-4 production; up-regulation of interleukin-4 production; upregulation of interleukin-4 production
Parent terms: is a positive regulation of cytokine production; is a regulation of interleukin-4 production
Regulates: positively regulates interleukin-4 production
